# Proximal stem cell, Epithelium

Organism: Homo sapiens
Source: CellMarker 2.0
Tissue: Epithelium
Condition: normal

Marker genes (3):
- PLA2G2A (phospholipase A2 group IIA): experiment (PMID 33406409)
- CASP1 (caspase 1): experiment (PMID 33406409)
- GRIA4 (glutamate ionotropic receptor AMPA type subunit 4): experiment (PMID 33406409)

Papers: Spatiotemporal analysis of human intestinal development at single-cell resolution. Cell 2021 (PMID 33406409)
